Organism: Canis lupus familiaris
Source: Gene Ontology annotations
Aspect: biological process
Evidence codes: IEA electronic annotation

Genes annotated directly (3):
- INS (insulin): involved in, IEA
- JCHAIN (joining chain of multimeric IgA and IgM): involved in, IEA
- CAMK1D (calcium/calmodulin dependent protein kinase ID): involved in, IEA

Further genes annotated to more specific terms (1):
LBP

GO term: positive regulation of respiratory burst
Any process that increases the rate frequency or extent of a phase of elevated metabolic activity, during which oxygen consumption increases; this leads to the production, by an NADH dependent system, of hydrogen peroxide (H2O2), superoxide anions and hydroxyl radicals.
Identifier: GO:0060267
Parent terms: is a positive regulation of metabolic process; is a regulation of respiratory burst
Regulates: positively regulates respiratory burst
Child terms with annotated genes: positive regulation of respiratory burst involved in inflammatory response (1)
